Organism: Homo sapiens
Source: Gene Ontology annotations
Aspect: biological process
Evidence codes: IEA electronic annotation; NAS non-traceable author statement

Genes annotated directly (1):
- TREH (trehalase): involved in, NAS PMID:8773341; IEA

GO term: trehalose metabolic process
The chemical reactions and pathways involving trehalose, a disaccharide that consists of two molecules of glucose and is isomeric with sucrose.
Identifier: GO:0005991
Synonyms: mycose metabolic process; mycose metabolism; mykose metabolic process; mykose metabolism; trehalose metabolism
Parent terms: is a disaccharide metabolic process
Child terms with annotated genes: trehalose catabolic process (1)
